retinoic acid metabolic process (GO:0042573)
Mus musculus, miEAA, GO Annotations indirect mature

microRNAs (16):
mmu-miR-369-3p, mmu-miR-1190, mmu-miR-466c-3p, mmu-miR-466b-3p, mmu-miR-374b-5p, mmu-miR-500-3p, mmu-miR-3076-3p, mmu-miR-466p-3p, mmu-miR-5113, mmu-miR-201-5p, mmu-miR-1958, mmu-miR-3063-3p, mmu-miR-763, mmu-miR-1912-3p, mmu-miR-466i-3p, mmu-miR-501-3p
